Organism: Homo sapiens
Source: Harmonizome dataset TISSUES Text-mining Tissue Protein Expression Evidence Scores
Set type: tissue
Association: protein-tissue associations from automated text-mining of biomedical literature
Measurement: association by text-mining

Genes (328):
NPPA, PKP2, ACE, TMEM43, GJA1, EDN1, DSP, HAND2, MYH6, TBX1, SCN5A, TNNI3, TNNT2, DSG2, JUP, EFS, KCND3, ISL1, GATA4, PLN, TBX20, MEF2C, NPPB, DNAH8, DSC2,
NOS3, CS, SLC35B2, RYR2, NKX2-5, REN, GJA5, TBX5, ADM, PDE5A, EDNRA, MMP2, PLAT, CSRNP3, YOD1, ADCY2, C1D, COLQ, ADRB1, ERG, KCNA5, BMPR2, PDZK1IP1, ATP2A2, AGT,
MOSPD1, SOD2, MME, MYL12B, KCNA4, CA5B, IGLV2-14, ADM2, MB, CPB1, NOTCH1, ALB, DMD, SLC50A1, HIF1A, MMP9, MRGPRE, JPH2, MYL2, SMUG1, NR1D2, GLB1, UTS2, RNF112, UBR5,
HMOX1, PRPSAP1, TTN, MLX, PTCH1, ADRB2, CASP3, ARHGAP25, H1-10, GPX5, SGCB, GAPDH, GPX4, MYL3, IGF1, PCNA, GPX1, TPTE, CTNNA3, TNNC2, ERF, GJC1, LMNA, CRP, ZFPM2,
GLRA2, FGF10, SLC16A8, PIK3C2A, IL6, APOBEC3F, SMARCD1, TGFB1, TNNI1, PFKM, IGLV2-8, MOSPD3, HADH, MMP1, RAMP3, HK1, PATE1, TAFAZZIN, MYEF2, SLC16A3, ETV3, SLC6A11, NALF2, ERAS, TAB2,
DNTT, MAPT, KCNH2, SCN4B, TH, SGCG, ECI1, SGCA, SCN3B, ANKRD1, TIMP1, DSC3, EXTL1, ADGRL4, VIP, RAMP2, RAMP1, CTNNA1, JMJD1C, KNG1, ST7, MESP1, CSNK2A2, KCNE5, MECOM,
SACS, KLF10, SLC8A1, UTS2R, JUN, VEGFA, MID1, KCNJ12, AOC2, CHAT, BLVRA, SMARCD3, MRPL58, SMYD1, FN1, HAND1, CAT, MYL1, ELP1, SLC16A5, MGAM, SSNA1, CCN2, KCNE4, ADGRV1,
G6PD, MYOZ2, YWHAZ, UTS2B, S100A1, CALCRL, PRDX5, PYGB, APEH, TAGLN, PYGL, PGRMC1, PYGM, CTH, SLC16A6, INS, PRSS30P, FOS, PTH1R, BAX, CAPN7, BRAP, TTC34, ADO, TGFB3,
PRKACB, PKP4, AIRE, MAVS, TBX2, DDAH1, KCNJ2, IGF1R, CREB3L2, F2, HSPA1A, LDHA, ACHE, NOX4, RYR1, GRAP, SLURP1, ISL2, PABPC1, ACTB, HLA-DOB, PPT1, HTR2B, GSR, ADCYAP1R1,
IRX4, IGLV5-48, NPY, TRPC1, ACTG1, KCNJ11, MBTPS1, F5, PDE4A, FBXO2, GATA6, ABCC9, CMA1, SPATA21, MIRLET7E, DAAM1, BET1, SFTPC, ZFYVE1, MEF2A, MNX1, HACD3, MSTN, SELENOM, TNF,
MYL11, SP3, TBX3, PKLR, IGF2R, PIDD1, ODAM, KMT2A, ACSL3, PRKAG2, HTRA2, PGF, DAND5, SLC39A2, DES, GOT2, SLC16A7, TNNT3, EDN2, SETD7, FGF16, GUCY2C, TIMP4, NPR1, IVL,
ACVRL1, CALCA, HSPA4, GOT1, PRDX2, GZMM, SHF, WWP1, AKT1, UCP3, RFC5, ADD3, SEMA3A, PXDN, CYP11B2, MYH4, SUMF1, CRAT, NODAL, PGK1, NT5E, CDH2, ACE2, PKM, TXNL4B,
AGTR1, RFC3, EHD1, SRL, PTGIS, HDX, SERPING1, KCNE1, MIR25, NPR3, EDNRB, CTF1, HCN4, RFC4, HDAC9, SLC16A4, CKB, BMPER, ANXA7, BMP10, ODC1, GDF3, KCNC1, FGF8, KCNJ8,
TTR, SETDB1, RNASEH2A

Set: right ventricle
The lower right chamber of the heart that receives deoxygenated blood from the right atrium and pumps it under low pressure into the lungs via the pulmonary artery. (BRENDA Tissue and Enzyme Source Ontology, BTO_0001630)
